GO term: adipokinetic hormone receptor activity
Species: Sus scrofa
Database: Gene Ontology annotations
Description: Combining with an adipokinetic hormone to initiate a change in cell activity. Adipokinetic hormones (AKHs) are protein or peptide hormones that are important for sugar and fat homeostasis in metazoa. In insects, they mobilize sugar and lipids from the insect fat body during energy-requiring activities such as flight and locomotion. They also contribute to hemolymph sugar homeostasis.
Identifier: GO:0097003
Synonyms: AKH receptor activity
Parent terms: is a protein-hormone receptor activity
Aspect: molecular function
Evidence codes: IEA electronic annotation; ISS sequence or structural similarity

Genes annotated directly (3):
- ADIPOR1 (adiponectin receptor 1): enables, IEA
- CMKLR1 (chemerin chemokine-like receptor 1): enables, ISS; IEA
- CMKLR2 (chemerin chemokine-like receptor 2): enables, IEA
